Gene list: Fetal Development-L2-Thymus-Antigen Presenting Cells
Species: Homo sapiens
Database: Enrichr library Azimuth 2023
Set type: marker genes of a cell type
Resource: https://azimuth.hubmapconsortium.org/

Genes (9):
CCL19, HLA-DRB1, BIRC3, CIITA, HLA-DPB1, WDFY4, HLA-DRA, CD74, CLNK
